# muscle glycogen storage disease

Organism: Xenopus laevis
Source: Alliance of Genome Resources disease annotations
Evidence codes: IEA electronic annotation

A glycogen storage disease charaterized by childhood-onset condition with exercise intolerance, arrhythmia, cardiomyopathy, and sudden death that has material basis in homozygous mutation in the GYS1 gene which encodes muscle glycogen synthase, on chromosome 19q13.

Associated genes (2):
- gys1.L (glycogen synthase 1 L homeolog): implicated via orthology, IEA based on GYS1 (Hsa)
- gys1.S (glycogen synthase 1 S homeolog): implicated via orthology, IEA based on GYS1 (Hsa)

Identifier: DOID:0061272
Synonyms: Glycogen Storage Disease 0, Muscle; GLYCOGEN STORAGE DISEASE DUE TO MUSCLE AND HEART GLYCOGEN SYNTHASE DEFICIENCY; GSD 0b; GSD0B; GYS1-RELATED CONDITION; Muscle Glycogen Synthase Deficiency
Parent terms: is a autosomal recessive disease; is a glycogen storage disease
